# sulfur compound metabolic process

Organism: Drosophila melanogaster
Source: Gene Ontology annotations
Aspect: biological process
Evidence codes: IBA biological aspect of ancestor; IEA electronic annotation; IMP mutant phenotype

The chemical reactions and pathways involving the nonmetallic element sulfur or compounds that contain sulfur, such as the amino acids methionine and cysteine or the tripeptide glutathione.

Genes annotated directly (4):
- CG9550 (uncharacterized protein): involved in, IBA
- shop (shopper): involved in, IBA; IEA
- CG31637 (uncharacterized protein): involved in, IBA
- sfl (sulfateless): involved in, IMP PMID:10806213

Further genes annotated to more specific terms (165):
GstO1, CG12268, CG4752, GstE9, gfzf, CG30427, CG3626, Pdp, CG5828, Sqor, CG10621, GstD11, FarO, Acsx4, Icmt, CG1635, CG5065, CG17999, CG10097, Pdha, Hmgs, GstE1, CG5568, MsrA, CG33178,
CG10365, Acsx2, Sgp, GstD8, GstE11, Ppcdc, gpp, CG9547, GstE8, CG1492, CG17560, CG4020, Mvk, GstO2, CG5214, BckdhB, Ahcy, CG7560, Ppcs, ScsbetaG, GstT3, CG4830, CG14893, GstD9, CG30022,
Acsx1R, Pdhb, Set8, Las, CG2540, Enoph, AcCoAS, DIP2, Acat1, Gss2, Dld, Cbs, Acsl, GstT2, wat, Papss, se, CG7550, Gclm, St2, Fmo-2, Fmo-1, Gss1, CG12279, CG1440,
GstD3, ATPCL, muc, CG4563, BckdhA, CG11095, GstD7, CG6178, CG4829, CG8834, fbl, ScsbetaA, GstE4, Adi1, CG8303, Targ, pdgy, Fitm, CG18586, CG11334, CG18473, Gclc, CG9993, GstE3, Pdk,
GstE13, GstD5, GstD10, Lipt2, CG31115, Mtap, GstE7, St4, Ogdh, CG13771, CG34342, GstO3, CG1441, GstE5, GstE2, Cndp2, Cth, AhcyL2, Ggt-1, CG17636, Pmvk, CG33791, Acsx1L, Sardh, St1,
Acsx3, GstD4, Sam-S, b, Ppat-Dpck, GstZ2, Bhmt, Dbct, GstT1, GstD2, St3, Dpck, ACC, CG4770, GstZ1, CG5493, CG14882, Btnd, GstE6, Dark, CG7024, CG1638, Coq5, GstE14, Mvd,
CG8306, CG17562, Hmgcr, scu, CG10096, CG1774, AhcyL1, GstS1, CG14721, GstE10, GstE12, Gnmt, GstD6, CG11134, GstD1

Identifier: GO:0006790
Synonyms: sulfur metabolism; sulphur metabolic process; sulphur metabolism
Parent terms: is a metabolic process
Child terms with annotated genes: sulfur amino acid metabolic process (22); sulfate assimilation (1); acyl-CoA metabolic process (65); glutathione metabolic process (50); biotin metabolic process (1); lipoate metabolic process (2); coenzyme A metabolic process (8); sulfide oxidation (3); alkanesulfonate metabolic process (6); S-methylmethionine metabolic process (2); thiamine-containing compound metabolic process (1); sulfur compound biosynthetic process (61); sulfur compound catabolic process (13); S-adenosylmethionine metabolic process (18); 3'-phosphoadenosine 5'-phosphosulfate metabolic process (1); sulfation (4); hydrogen sulfide metabolic process (3)
